Organism: Gallus gallus
Source: Gene Ontology annotations
Aspect: molecular function
Evidence codes: IBA biological aspect of ancestor

Genes annotated directly (1):
- HDDC3 (HD domain containing 3): enables, IBA

GO term: guanosine-3',5'-bis(diphosphate) 3'-diphosphatase activity
Catalysis of the reaction: guanosine 3',5'-bis(diphosphate) + H2O = diphosphate + GDP + H+.
Identifier: GO:0008893
Synonyms: guanosine-3',5'-bis(diphosphate) 3'-diphosphohydrolase activity; guanosine-3',5'-bis(diphosphate) 3'-pyrophosphohydrolase activity
Parent terms: is a diphosphoric monoester hydrolase activity
